# abducens nerve formation

Organism: Sus scrofa
Source: Gene Ontology annotations
Aspect: biological process
Evidence codes: IEA electronic annotation

The process that gives rise to the abducens nerve. This process pertains to the initial formation of a structure from unspecified parts. The motor function of the abducens nerve is to contract the lateral rectus which results in abduction of the eye.

Genes annotated directly (2):
- MAFB (MAF bZIP transcription factor B): involved in, IEA
- HOXA1 (homeobox A1): involved in, IEA

Identifier: GO:0021599
Parent terms: is a cranial nerve formation; part of abducens nerve morphogenesis
